# positive regulation of endoplasmic reticulum calcium ion concentration

Organism: Gallus gallus
Source: Gene Ontology annotations
Aspect: biological process
Evidence codes: IEA electronic annotation

Any process that increases the concentration of calcium ions in the endoplasmic reticulum.

Genes annotated directly (1):
- ATP2A2 (ATPase sarcoplasmic/endoplasmic reticulum Ca2+ transporting 2): involved in, IEA

Identifier: GO:0032470
Synonyms: elevation of calcium ion concentration in endoplasmic reticulum; elevation of endoplasmic reticulum calcium ion concentration; elevation of ER calcium ion concentration; endoplasmic reticulum calcium ion concentration elevation
Parent terms: is a endoplasmic reticulum calcium ion homeostasis
